copper ion homeostasis
Candida tropicalis MYA-3404, Gene Ontology annotations

Any process involved in the maintenance of an internal steady state of copper ions within an organism or cell.

Identifier: GO:0055070
Parent terms: is a monoatomic cation homeostasis; is a inorganic ion homeostasis
Child terms with annotated genes: intracellular copper ion homeostasis (5)
Aspect: biological process
Evidence codes: IEA electronic annotation

Genes annotated directly (1):
- GRF10 (Grf10p): acts upstream of or within, IEA

Further genes annotated to more specific terms (5):
GPA2 CTRG_03190 CRP1 SCO1 MAC1
